GO term: assembly of actomyosin apparatus involved in cytokinesis
Species: Drosophila melanogaster
Database: Gene Ontology annotations
Description: The assembly and arrangement of an apparatus composed of actin, myosin, and associated proteins that will function in cytokinesis.
Identifier: GO:0000912
Synonyms: actomyosin apparatus assembly involved in cytokinesis; cytokinesis, formation of actomyosin apparatus
Parent terms: is a cellular component assembly; is a cytokinetic process; part of cytoskeleton-dependent cytokinesis
Child terms with annotated genes: actomyosin contractile ring assembly (13); assembly of actomyosin apparatus involved in mitotic cytokinesis (3)
Aspect: biological process
Evidence codes: IMP mutant phenotype

Genes annotated directly (1):
- cv-c (crossveinless c): involved in, IMP PMID:18283112

Further genes annotated to more specific terms (13):
- bond (james bond)
- CG30183 (uncharacterized protein)
- chic (chickadee)
- Det (Deterin)
- dia (diaphanous)
- pbl (pebble)
- polo (polo)
- Rho1 (Rho1)
- sau (sauron)
- scra (scraps)
- shi (shibire)
- sti (sticky)
- tsr (twinstar)
